Organism: Homo sapiens
Source: Harmonizome dataset PID Pathways
Set type: pathway
Association: protein-pathway associations from curated pathways
Measurement: association by literature curation

Genes (53):
- ABI1 (abl interactor 1)
- ABI2 (abl interactor 2)
- ACTR2 (actin related protein 2)
- ACTR3 (actin related protein 3)
- ARHGAP5 (Rho GTPase activating protein 5)
- ARHGDIA (Rho GDP dissociation inhibitor alpha)
- ARPC1B (actin related protein 2/3 complex subunit 1B)
- ARPC2 (actin related protein 2/3 complex subunit 2)
- ARPC3 (actin related protein 2/3 complex subunit 3)
- ARPC5 (actin related protein 2/3 complex subunit 5)
- ATF2 (activating transcription factor 2)
- BAIAP2 (BAR/IMD domain containing adaptor protein 2)
- BCAR1 (BCAR1 scaffold protein, Cas family member)
- BRK1 (BRICK1 subunit of SCAR/WAVE actin nucleating complex)
- CDH1 (cadherin 1)
- CFL1 (cofilin 1)
- CRK (CRK proto-oncogene, adaptor protein)
- CTNNA1 (catenin alpha 1)
- CTNNB1 (catenin beta 1)
- CYBA (cytochrome b-245 alpha chain)
- CYBB (cytochrome b-245 beta chain)
- CYFIP2 (cytoplasmic FMR1 interacting protein 2)
- IQGAP1 (IQ motif containing GTPase activating protein 1)
- IQGAP3 (IQ motif containing GTPase activating protein 3)
- JUN (Jun proto-oncogene, AP-1 transcription factor subunit)
- LIMK1 (LIM domain kinase 1)
- MAP2K3 (mitogen-activated protein kinase kinase 3)
- MAP2K4 (mitogen-activated protein kinase kinase 4)
- MAP2K6 (mitogen-activated protein kinase kinase 6)
- MAP2K7 (mitogen-activated protein kinase kinase 7)
- MAP3K1 (mitogen-activated protein kinase kinase kinase 1)
- MAP3K11 (mitogen-activated protein kinase kinase kinase 11)
- MAPK14 (mitogen-activated protein kinase 14)
- MAPK8 (mitogen-activated protein kinase 8)
- MAPK9 (mitogen-activated protein kinase 9)
- NCF1 (neutrophil cytosolic factor 1)
- NCF2 (neutrophil cytosolic factor 2)
- NCKAP1 (NCK associated protein 1)
- NOX1 (NADPH oxidase 1)
- NOXA1 (NADPH oxidase activator 1)
- NOXO1 (NADPH oxidase organizer 1)
- PAK1 (p21 (RAC1) activated kinase 1)
- PAK2 (p21 (RAC1) activated kinase 2)
- PIP5K1A (phosphatidylinositol-4-phosphate 5-kinase type 1 alpha)
- PIP5K1B (phosphatidylinositol-4-phosphate 5-kinase type 1 beta)
- PIP5K1C (phosphatidylinositol-4-phosphate 5-kinase type 1 gamma)
- PLCB2 (phospholipase C beta 2)
- RAC1 (Rac family small GTPase 1)
- RACGAP1 (Rac GTPase activating protein 1)
- STAT3 (signal transducer and activator of transcription 3)
- STAT5A (signal transducer and activator of transcription 5A)
- WASF1 (WASP family member 1)
- WASF2 (WASP family member 2)

Gene list: RAC1 signaling pathway
Link: http://public.ndexbio.org/#/network/faffa4fc-6194-11e5-8ac5-06603eb7f303
